# CAPN2

Organism: Homo sapiens
Source: miEAA, NPInter mature

microRNAs (42):
hsa-miR-106a-3p, hsa-miR-106b-3p, hsa-miR-132-3p, hsa-miR-142-3p, hsa-miR-144-3p, hsa-miR-1468-5p, hsa-miR-198, hsa-miR-19a-3p, hsa-miR-2052, hsa-miR-20b-3p, hsa-miR-21-3p, hsa-miR-2116-3p, hsa-miR-212-5p, hsa-miR-223-3p, hsa-miR-299-3p, hsa-miR-29a-3p, hsa-miR-29b-1-5p, hsa-miR-29b-2-5p, hsa-miR-30a-3p, hsa-miR-30d-3p, hsa-miR-30e-3p, hsa-miR-323b-3p, hsa-miR-409-5p, hsa-miR-423-3p, hsa-miR-452-3p,
hsa-miR-488-3p, hsa-miR-501-3p, hsa-miR-506-3p, hsa-miR-513a-3p, hsa-miR-519d-3p, hsa-miR-520d-3p, hsa-miR-520g-3p, hsa-miR-520h, hsa-miR-524-3p, hsa-miR-526b-3p, hsa-miR-548m, hsa-miR-561-3p, hsa-miR-590-3p, hsa-miR-7-2-3p, hsa-miR-770-5p, hsa-miR-93-3p, hsa-miR-944
